Organism: Homo sapiens
Source: Rat Genome Database disease ontology annotations
Evidence codes: EXP inferred from experiment; IAGP association of genotype and phenotype; IDA direct assay; IEP expression pattern; ISO sequence orthology

Genes annotated directly (11):
- IL1B (interleukin 1 beta): EXP from CTD PMID:19448967
- HLA-DRB1 (major histocompatibility complex, class II, DR beta 1): IAGP PMID:20082482
- PTPN11 (protein tyrosine phosphatase non-receptor type 11): severity, IAGP PMID:19589142 | susceptibility, IAGP PMID:17211494; IAGP PMID:18712962; IAGP PMID:22788847
- HLA-DQB1 (major histocompatibility complex, class II, DQ beta 1): IAGP PMID:20082482 | susceptibility, IAGP PMID:10616761
- ATP4B (ATPase H+/K+ transporting subunit beta): IDA PMID:30539573
- NFKB2 (nuclear factor kappa B subunit 2): ISO PMID:23975431
- REL (REL proto-oncogene, NF-kB subunit): ISO PMID:23975431
- PTH (parathyroid hormone): IEP PMID:23447517
- MIR155 (microRNA 155): treatment, ISO PMID:27293468
- NFKB1 (nuclear factor kappa B subunit 1): severity, ISO PMID:23975431
- MIR146A (microRNA 146a): exacerbates, IAGP PMID:20721625

Disease: atrophic gastritis
GASTRITIS with atrophy of the GASTRIC MUCOSA, the GASTRIC PARIETAL CELLS, and the mucosal glands leading to ACHLORHYDRIA. Atrophic gastritis usually progresses from chronic gastritis.
Identifier: DOID:8929
Synonyms: gastric atrophy
Parent terms: is a gastritis
